Organism: Homo sapiens
Source: Harmonizome dataset GAD Gene-Disease Associations
Set type: disease
Association: gene-disease associations curated from genetic association studies
Measurement: genetic association by data aggregation from genome-wide association and other genetic association studies

Genes (3):
- ADORA2A (adenosine A2a receptor)
- ADRB1 (adrenoceptor beta 1)
- RGS2 (regulator of G protein signaling 2)

Gene list: syncope
Syncope refers to a generalized weakness of muscles with loss of postural tone, inability to stand upright, and loss of consciousness. Once the patient is in a horizontal position, blood flow to the brain is no longer hindered by gravitation and consciousness is regained. Unconsciousness usually lasts for seconds to minutes. Headache and drowsiness (which usually follow seizures) do not follow a syncopal attack. Syncope results from a sudden impairment of brain metabolism usually due to a reduction in cerebral blood flow. (Human Phenotype Ontology, HP_0001279)
